# FSTL1

Organism: Homo sapiens
Source: Enrichr library BioPlex 2017
Set type: proteins that physically interact with the named protein or belong to its complex
Resource: http://bioplex.hms.harvard.edu/

Genes (24):
ADAM33, ADGRG5, CHST8, DEFA1, DEFB121, DNASE2B, FBXL14, FBXO6, IL12A, INSL6, LRRC4C, LYZL2, PRELP, PRG3, SCGB1D2, SCGB2A2, SGCA, TM2D3, WNT10B, WNT4, WNT5A, WNT7A, XCL1, ZPBP2
